Phenotype: metal resistance: decreased (silver(1+))
Species: Saccharomyces cerevisiae S288C
Database: Saccharomyces Genome Database phenotype annotations
Parent terms: is a metal resistance: decreased

Genes whose perturbation gives this phenotype (2):
- MIR1 (Mir1p): null, classical genetics, growth measured on glycerol PMID:33591272
- PIC2 (Cu/Pi carrier): null, classical genetics, growth measured on glycerol PMID:33591272
